Organism: Rattus norvegicus
Source: miEAA, miRWalk GO mature

microRNAs (1):
- rno-miR-23a-3p

microRNA set: GO0021696 cerebellar cortex morphogenesis
